# GO0001609 g protein coupled adenosine receptor activity

Organism: Mus musculus
Source: miEAA, miRWalk GO mature

microRNAs (5):
mmu-miR-128-3p, mmu-miR-15a-5p, mmu-miR-27b-3p, mmu-miR-297a-5p, mmu-miR-425-5p
